Set: LARS2-AS1
Species: Homo sapiens
Database: Enrichr library lncHUB lncRNA Co-Expression
Set type: genes whose expression correlates most with the named gene across public RNA-seq samples
Resource: https://amp.pharm.mssm.edu/lnchub/

Genes (100):
ADAM20, AGO3, ALMS1, ANKAR, ANKRD36, ANKRD36B, ANKRD61, ARID1B, ARID2, ARL13A, ARL17A, ASB14, ATAD2B, ATAD5, BAZ2B, BDP1, BIRC6, BRWD3, BTBD18, C11orf65, C6orf163, CLDN20, EBLN2, ERCC6L2, GCNT7,
GDAP2, GPATCH2L, GPR52, HELZ, HMBOX1, INO80D, KMT2C, LCOR, LRRC37A, MGA, MYSM1, N4BP2L2, NFAT5, NKTR, NUTM2G, OCLM, OR10A2, OR10A5, OR2D3, PBOV1, PHC3, POU2F1, POU5F2, PROX2, PRSS48,
PUS7L, RBM15, RC3H1, RFX7, RPA4, SHPRH, SLC60A2, SMG1, SPATA31G1, SPDYE1, SPDYE16, SPDYE2, SPDYE21, SPDYE2B, SPDYE5, SPDYE6, SPDYE9, SPIN2A, TAS2R13, TAS2R19, TAS2R20, TAS2R3, TAS2R30, TAS2R31, TAS2R4,
TAS2R43, TAS2R46, TAS2R50, TET2, TMPPE, TNRC6B, TSSK4, TYW5, UBN2, USF3, USP45, VPS13B, WDR27, ZNF207, ZNF26, ZNF280C, ZNF451, ZNF460, ZNF518A, ZNF717, ZNF782, ZNF808, ZNF81, ZNF852, ZNF891
